GO0070301 cellular response to hydrogen peroxide
Rattus norvegicus, miEAA, miRWalk GO mature

microRNAs (1):
- rno-miR-145-5p
